Organism: Homo sapiens
Source: Blood transcription modules (Li and others, 2014)

Genes (19):
- CASP2 (caspase 2)
- DNMT1 (DNA methyltransferase 1)
- DTYMK (deoxythymidylate kinase)
- E2F7 (E2F transcription factor 7)
- H2AX (H2A.X variant histone)
- KIF4A (kinesin family member 4A)
- MAD2L1 (mitotic arrest deficient 2 like 1)
- MCM2 (minichromosome maintenance complex component 2)
- MCM3 (minichromosome maintenance complex component 3)
- MCM4 (minichromosome maintenance complex component 4)
- NASP (nuclear autoantigenic sperm protein)
- PCNA (proliferating cell nuclear antigen)
- PRKDC (protein kinase, DNA-activated, catalytic subunit)
- RANBP1 (RAN binding protein 1)
- RFC5 (replication factor C subunit 5)
- RNASEH2A (ribonuclease H2 subunit A)
- TIMELESS (timeless circadian regulator)
- TOPBP1 (DNA topoisomerase II binding protein 1)
- ZWINT (ZW10 interacting kinetochore protein)

Module: cell division - E2F transcription network (M4.8)
